response to molecule of bacterial origin
Mus musculus, miEAA, miRPathDB GO Biological process mature

microRNAs (1):
mmu-miR-3078-5p
